tail-anchored membrane protein insertion into ER membrane
Macaca mulatta, Gene Ontology annotations

A process of protein insertion into the endoplasmic reticulum (ER) membrane in which a tail-anchored (TA) transmembrane protein is incorporated into an endoplasmic reticulum (ER) membrane. TA transmembrane protein, also named type II transmembrane proteins, contain a single C- terminal transmembrane region.

Identifier: GO:0071816
Synonyms: protein insertion of tail-anchored membrane proteins into ER membrane; tail-anchored membrane protein insertion into endoplasmic reticulum membrane; type II transmembrane protein insertion into ER membrane
Parent terms: is a protein insertion into ER membrane
Aspect: biological process
Evidence codes: IBA biological aspect of ancestor; IEA electronic annotation

Genes annotated directly (2):
- EMC8 (ER membrane protein complex subunit 8): involved in, IBA
- UBL4A (ubiquitin like 4A): involved in, IBA

Genes annotated directly: involved in, IEA; IBA (4):
- GET3 (guided entry of tail-anchored proteins factor 3, ATPase)
- GET1 (guided entry of tail-anchored proteins factor 1)
- EMC2 (ER membrane protein complex subunit 2)
- EMC9 (ER membrane protein complex subunit 9)

Genes annotated directly: involved in, IEA (4):
- SGTA (small glutamine rich tetratricopeptide repeat co-chaperone alpha)
- EMC7 (ER membrane protein complex subunit 7)
- GET4 (guided entry of tail-anchored proteins factor 4)
- BAG6 (BAG cochaperone 6)

Genes annotated directly: involved in, IBA; IEA (7):
CAMLG EMC1 EMC10 EMC3 EMC4 EMC6 MMGT1
